# Mismatch Repair Cancer Syndrome 1

Organism: Homo sapiens
Source: Rat Genome Database disease ontology annotations
Evidence codes: IAGP association of genotype and phenotype

Genes annotated directly (4):
- MLH1 (mutL homolog 1): IAGP from OMIM; IAGP from ClinVar PMID:08808596; IAGP from ClinVar PMID:10037723; 15 more
- MSH2 (mutS homolog 2): IAGP from ClinVar PMID:16929514; IAGP from ClinVar PMID:25186627; IAGP from ClinVar PMID:25741868
- MSH6 (mutS homolog 6): IAGP from ClinVar PMID:10537275; IAGP from ClinVar PMID:10612827; IAGP from ClinVar PMID:15354210; 6 more
- PMS2 (PMS1 homolog 2, mismatch repair system component): IAGP from ClinVar PMID:16199547; IAGP from ClinVar PMID:17016615; IAGP from ClinVar PMID:17576681; 8 more

Identifier: DOID:9003892
Synonyms: brain tumor-polyposis syndrome 1; BTP1 syndrome; BTPS1; MMRCS1
Parent terms: is a mismatch repair cancer syndrome
